Organism: Homo sapiens
Source: Harmonizome dataset MiRTarBase microRNA Targets
Set type: microRNA
Association: target gene-microRNA associations from low-throughput or high-throughput microRNA targeting studies
Measurement: association by data aggregation

Genes (11):
GARRE1 GPI HACD3 KLHDC3 LONP1 MTPN NF1 RASSF3 RBM33 RPL15 YTHDC1

Gene set: hsa-miR-20a-3p
Link: http://mirtarbase.mbc.nctu.edu.tw/php/detail.php?mirtid=MIRT038967
